Structure: nerve of bladder neck
Species: Mus musculus
Database: Alliance of Genome Resources curated wild-type expression
Identifier: EMAPA:36394
Parent terms: part of nerve of bladder; part of bladder neck
Aspect: anatomical structure

Genes expressed here (3):
- Nos1 (nitric oxide synthase 1, neuronal): (TS28, immunohistochemistry) PMID:30885509
- Prph (peripherin): (TS28, immunohistochemistry) PMID:30885509
- Th (tyrosine hydroxylase): (TS28, immunohistochemistry) PMID:30885509
